Organism: Homo sapiens
Source: miEAA, miRTarBase mature

microRNAs (8):
hsa-miR-215-5p, hsa-miR-378a-3p, hsa-miR-144-5p, hsa-miR-192-5p, hsa-miR-573, hsa-miR-3616-5p, hsa-miR-100-3p, hsa-miR-4795-5p

microRNA set: ZNHIT3
